Organism: Candida tropicalis MYA-3404
Source: Gene Ontology annotations
Aspect: cellular component
Evidence codes: IEA electronic annotation

Genes annotated directly (2):
- CTRG_04568 (uncharacterized protein): located in, IEA
- CTRG_05860 (uncharacterized protein): located in, IEA

GO term: cell outer membrane
A lipid bilayer that forms the outermost membrane of the cell envelope; enriched in polysaccharide and protein; the outer leaflet of the membrane contains specific lipopolysaccharide structures.
Identifier: GO:0009279
Synonyms: outer membrane of cell
Parent terms: is a outer membrane; is a external encapsulating structure; part of cell envelope
